# skeletal muscle myoblast

Organism: Danio rerio
Source: FishEnrichr library Phenotype GeneRIF Predicted zscore
Set type: genes predicted for the term from their co-expression with genes already linked to it

Genes (87):
- lamb1a (laminin subunit beta 1a)
- tmie (transmembrane inner ear)
- pbx4 (pre-B-cell leukemia transcription factor 4)
- plin6 (perilipin 6)
- fzd7a (frizzled class receptor 7a)
- smo (smoothened, frizzled class receptor)
- pes1 (pescadillo ribosomal biogenesis factor 1)
- naca (nascent polypeptide associated complex subunit alpha)
- lama1 (laminin subunit alpha 1)
- wnt5b (wingless-type MMTV integration site family, member 5b)
- cyp26c1 (cytochrome P450 family 26 subfamily C member 1)
- ripply1 (ripply transcriptional repressor 1)
- kri1 (KRI1 homolog)
- ruvbl2 (RuvB-like AAA ATPase 2)
- cdkn1ca (cyclin dependent kinase inhibitor 1Ca)
- plod1a (procollagen-lysine, 2-oxoglutarate 5-dioxygenase 1a)
- pax3a (paired box 3a)
- neurog1 (neurogenin 1)
- ccndx (cyclin Dx)
- nkx2.7 (NK2 transcription factor related 7)
- prdm12b (PR domain containing 12b)
- foxd3 (forkhead box D3)
- snai1b (snail family zinc finger 1b)
- opn5 (opsin 5)
- dld (deltaD)
- gar1 (GAR1 ribonucleoprotein)
- tbx16l (T-box transcription factor 16, like)
- dbx1b (developing brain homeobox 1b)
- gbx2 (gastrulation brain homeobox 2)
- cyp2aa9 (cytochrome P450, family 2, subfamily AA, polypeptide 9)
- pitx3 (paired-like homeodomain 3)
- dpy30 (dpy-30 histone methyltransferase complex regulatory subunit)
- sox21a (SRY-box transcription factor 21a)
- igf2bp1 (insulin like growth factor 2 mRNA binding protein 1)
- fgf8a (fibroblast growth factor 8a)
- tnnt2c (troponin T2c, cardiac)
- olig4 (oligodendrocyte transcription factor 4)
- paics (phosphoribosylaminoimidazole carboxylase, phosphoribosylaminoimidazole succinocarboxamide synthetase)
- ssrp1a (structure specific recognition protein 1a)
- her1 (hairy-related 1)
- selenoh (selenoprotein H)
- unc45b (unc-45 myosin chaperone B)
- etsrp (ETS1-related protein)
- hoxd4a (homeobox D4a)
- hes3 (hes family bHLH transcription factor 3)
- wnt3a (wingless-type MMTV integration site family, member 3A)
- ptmab (prothymosin alpha b)
- cdx4 (caudal type homeobox 4)
- cxcl12b (C-X-C motif chemokine ligand 12b)
- serpinh1b (serpin peptidase inhibitor, clade H (heat shock protein 47), member 1b)
- hoxc9a (homeobox C9a)
- hoxb1a (homeobox B1a)
- myf5 (myogenic factor 5)
- otpa (orthopedia homeobox a)
- hes6 (hes family bHLH transcription factor 6)
- rax (retina and anterior neural fold homeobox)
- bms1 (BMS1 ribosome biogenesis factor)
- mespba (mesoderm posterior ba)
- sec31a (SEC31 homolog A, COPII coat complex component)
- fgf4 (fibroblast growth factor 4)
- sae1 (SUMO1 activating enzyme subunit 1)
- gli2b (GLI family zinc finger 2b)
- alcamb (activated leukocyte cell adhesion molecule b)
- rps19 (ribosomal protein S19)
- fbl (fibrillarin rRNA 2'-O-methyltransferase)
- efemp2a (EGF-like fibulin extracellular matrix protein 2a)
- greb1 (growth regulating estrogen receptor binding 1)
- efnb2b (ephrin B2b)
- asic4a (acid sensing ion channel subunit family member 4a)
- gli1 (GLI family zinc finger 1)
- rpl36 (ribosomal protein L36)
- frem1b (Fras1 related extracellular matrix 1b)
- znfl1 (zinc finger-like gene 1)
- sst6.1 (somatostatin family member 6.1)
- meis3 (myeloid ecotropic viral integration site 3)
- sulf1 (sulfatase 1)
- nop10 (NOP10 ribonucleoprotein homolog (yeast))
- ryk (receptor like tyrosine kinase)
- nkx6-2 (NK6 homeobox 2)
- zbtb16a (zinc finger and BTB domain containing 16a)
- dla (deltaA)
- nom1 (nucleolar protein with MIF4G domain 1)
- nog1 (noggin 1)
- msgn1 (mesogenin 1)
- her8a (hairy-related 8a)
- gli2a (GLI family zinc finger 2a)
- pax3b (paired box 3b)
